Organism: Rattus norvegicus
Source: Gene Ontology annotations
Aspect: molecular function
Evidence codes: ISO sequence orthology

Genes annotated directly (1):
- Kit (KIT proto-oncogene receptor tyrosine kinase): enables, ISO

GO term: stem cell factor receptor activity
Combining with stem cell factor (SCF) receptor ligand and transmitting the signal from one side of the membrane to the other to initiate a change in cell activity by catalysis of the reaction: ATP + a protein-L-tyrosine = ADP + a protein-L-tyrosine phosphate. Stem cell factor is a cytokine that stimulates mast cell growth and differentiation.
Identifier: GO:0005020
Synonyms: KIT ligand receptor activity; KL receptor activity; SCF receptor activity
Parent terms: is a transmembrane receptor protein tyrosine kinase activity
